# Nfib (nuclear factor I/B)

Organism: Mus musculus
Source: RegNetwork

Targets (16):
Lzts1 Polr3b Polr2l Polr2k Polr2e Polr2f Polr3a Polr3k Polr3h Polr2h Polr3f Sox2 Polr3e Polr3g Polr3d Polr1c
